TG(14:0/22:1(13Z)/22:4(7Z,10Z,13Z,16Z))
Homo sapiens, Harmonizome dataset HMDB Metabolites of Enzymes

Link: http://www.hmdb.ca/metabolites/HMDB42472
Set type: metabolite
Association: protein-metabolite associations by manual literature curation
Measurement: association by literature curation

Genes (34):
PNPLA4, PNLIP, SLC27A1, CPT2, P4HB, PNLIPRP1, CPT1A, APOA5, LIPG, MOGAT3, CES1, CEL, LIPF, MTTP, LIPE, MGLL, DGAT2, MOGAT1, PLB1, DGAT1, MOGAT2, APOA4, CPT1B, LIPA, PNPLA3,
APOA1, CD36, PNLIPRP2, CETP, APOE, LIPC, APOC3, LPL, APOB
